Set: Congenital cataract-progressive muscular hypotonia-hearing loss-developmental delay syndrome ORPHA:330054
Species: Homo sapiens
Database: Enrichr library Orphanet Augmented 2021
Set type: genes associated with a disease
Resource: http://www.orphadata.org/

Genes (101):
- ANTKMT (adenine nucleotide translocase lysine methyltransferase)
- ATAD3A (ATPase family AAA domain containing 3A)
- ATG4D (autophagy related 4D cysteine peptidase)
- AURKAIP1 (aurora kinase A interacting protein 1)
- BOP1 (BOP1 ribosomal biogenesis factor)
- C8orf82 (chromosome 8 open reading frame 82)
- CCDC137 (coiled-coil domain containing 137)
- CTU1 (cytosolic thiouridylase subunit 1)
- CTU2 (cytosolic thiouridylase subunit 2)
- CYC1 (cytochrome c1)
- DDX49 (DEAD-box helicase 49)
- DDX54 (DEAD-box helicase 54)
- DNLZ (DNL-type zinc finger)
- DOHH (deoxyhypusine hydroxylase)
- DUS1L (dihydrouridine synthase 1 like)
- ECI1 (enoyl-CoA delta isomerase 1)
- ECSIT (ECSIT signaling integrator)
- ENDOG (endonuclease G)
- FAM174C (family with sequence similarity 174 member C)
- FBXL6 (F-box and leucine rich repeat protein 6)
- FLYWCH2 (FLYWCH family member 2)
- FPGS (folylpolyglutamate synthase)
- GADD45GIP1 (GADD45G interacting protein 1)
- GFER (growth factor, augmenter of liver regeneration)
- GPS1 (G protein pathway suppressor 1)
- H2AX (H2A.X variant histone)
- HGH1 (HGH1 cochaperone)
- HRAS (HRas proto-oncogene, GTPase)
- HSF1 (heat shock transcription factor 1)
- HSPBP1 (HSPA (Hsp70) binding protein 1)
- INO80E (INO80 complex subunit E)
- IRF2BP1 (interferon regulatory factor 2 binding protein 1)
- LRRC45 (leucine rich repeat containing 45)
- LSM4 (LSM4 homolog, U6 small nuclear RNA and mRNA degradation associated)
- MCAT (malonyl-CoA-acyl carrier protein transacylase)
- MLST8 (MTOR associated protein MLST8)
- MRPL12 (mitochondrial ribosomal protein L12)
- MRPL28 (mitochondrial ribosomal protein L28)
- MRPL38 (mitochondrial ribosomal protein L38)
- MRPL4 (mitochondrial ribosomal protein L4)
- MRPS2 (mitochondrial ribosomal protein S2)
- MRPS26 (mitochondrial ribosomal protein S26)
- MRPS34 (mitochondrial ribosomal protein S34)
- MZT2B (mitotic spindle organizing protein 2B)
- NCLN (nicalin)
- NELFB (negative elongation factor complex member B)
- NOC4L (nucleolar complex associated 4 homolog)
- NTHL1 (nth like DNA glycosylase 1)
- NTMT1 (N-terminal Xaa-Pro-Lys N-methyltransferase 1)
- NUBP2 (NUBP iron-sulfur cluster assembly factor 2, cytosolic)
- PCYT2 (phosphate cytidylyltransferase 2, ethanolamine)
- POLRMT (RNA polymerase mitochondrial)
- POP7 (POP7 ribonuclease P/MRP subunit)
- PPP1R14B (protein phosphatase 1 regulatory inhibitor subunit 14B)
- PTGES2 (prostaglandin E synthase 2)
- PUSL1 (pseudouridine synthase like 1)
- RBM42 (RNA binding motif protein 42)
- REXO4 (RNA exonuclease 4)
- RITA1 (RBPJ interacting and tubulin associated 1)
- RNF126 (ring finger protein 126)
- RPS2 (ribosomal protein S2)
- RPUSD1 (RNA pseudouridine synthase domain containing 1)
- RRP9 (ribosomal RNA processing 9, U3 small nucleolar RNA binding protein)
- SAC3D1 (SAC3 domain containing 1)
- SARS2 (seryl-tRNA synthetase 2, mitochondrial)
- SDHAF1 (succinate dehydrogenase complex assembly factor 1)
- SIRT6 (sirtuin 6)
- SLC25A1 (solute carrier family 25 member 1)
- SLC2A4RG (SLC2A4 regulator)
- SLC33A2 (solute carrier family 33 member 2)
- SLC52A2 (solute carrier family 52 member 2)
- SLX9 (SLX9 ribosome biogenesis factor)
- SNAPC2 (small nuclear RNA activating complex polypeptide 2)
- SSNA1 (SS nuclear autoantigen 1)
- STRA13
- TAF6L (TATA-box binding protein associated factor 6 like)
- TARBP2 (TARBP2 subunit of RISC loading complex)
- TBL3 (transducin beta like 3)
- TELO2 (telomere maintenance 2)
- THAP4 (THAP domain containing 4)
- THAP7 (THAP domain containing 7)
- THOP1 (thimet oligopeptidase 1)
- TMEM161A (transmembrane protein 161A)
- TMUB1 (transmembrane and ubiquitin like domain containing 1)
- TPRN (taperin)
- TRAF7 (TNF receptor associated factor 7)
- TRMT61A (tRNA methyltransferase 61A)
- TSR3 (TSR3 ribosome maturation factor)
- TUFM (Tu translation elongation factor, mitochondrial)
- U2AF2 (U2 small nuclear RNA auxiliary factor 2)
- WDR18 (WD repeat domain 18)
- WDR5 (WD repeat domain 5)
- YDJC (YdjC chitooligosaccharide deacetylase homolog)
- YIF1A (Yip1 interacting factor homolog A, membrane trafficking protein)
- ZMYND19 (zinc finger MYND-type containing 19)
- ZNF282 (zinc finger protein 282)
- ZNF511 (zinc finger protein 511)
- ZNF593 (zinc finger protein 593)
- ZNF598 (zinc finger protein 598, E3 ubiquitin ligase)
- ZNF787 (zinc finger protein 787)
- ZNHIT2 (zinc finger HIT-type containing 2)
